Organism: Sus scrofa
Source: Gene Ontology annotations
Aspect: cellular component
Evidence codes: IBA biological aspect of ancestor; IEA electronic annotation

Genes annotated directly (3):
- A0A8W4FGL5: part of, IEA
- PSMD14 (proteasome 26S subunit, non-ATPase 14): part of, IBA; IEA
- SEM1 (SEM1, 26S proteasome complex subunit): part of, IEA

Genes annotated directly: part of, IBA (7):
- ADRM1 (ADRM1 26S proteasome ubiquitin receptor)
- PSMD11 (proteasome 26S subunit, non-ATPase 11)
- PSMD13 (proteasome 26S subunit, non-ATPase 13)
- PSMD3 (proteasome 26S subunit, non-ATPase 3)
- PSMD6 (proteasome 26S subunit, non-ATPase 6)
- PSMD7 (proteasome 26S subunit, non-ATPase 7)
- PSMD8 (proteasome 26S subunit, non-ATPase 8)

GO term: proteasome regulatory particle, lid subcomplex
The subcomplex of the proteasome regulatory particle that forms the peripheral lid, which is added on top of the base subcomplex.
Identifier: GO:0008541
Parent terms: is a protein-containing complex; part of proteasome regulatory particle
